ZNF135 (zinc finger protein 135)
Homo sapiens, ChEA3 tissue library, cervix

Content: genes co-expressed with the factor in samples of this tissue

Co-expressed genes (300):
C1QTNF7, TRHDE, SGCD, TRO, ANKRD35, SNCAIP, RASL12, LRFN5, PDZRN3, PTPRD, DCHS1, CCDC80, KLF17P2, KCNMA1, CYS1, MMP16, ABCA9, MAPK10, FRZB, TMEM200C, GRIA3, TUBA1A, HPSE2, NDN, SALL1,
MEGF10, RP11-578F21.10, RMDN2, RSPO1, ZEB1, TSPAN11, MYLK, LTBP2, KDR, MAP6, PPFIA2, TRPA1, HYDIN2, FMOD, CNTN4, PNMA8B, ZNF454, PCDHGA4, JAZF1, TMEM98, RUNX1T1, CADPS2, PRR16, TMEM132D, SULF1,
GPRASP1, RP11-566K19.5, LCNL1, PCDHB5, SHC3, ESR1, PEG3, RNF144A, TEK, OLFML3, ZCCHC24, XPNPEP2, SCN2A, ADGRL3, PGM5, NR2F2, FAT3, AMOT, ACSS3, ISLR, HEPH, PDGFRB, MAP1A, VCAN, LOXL1,
PLPP4, FAP, ADGRL4, BACE1, DIP2C, HSPB6, PCDHGA3, MFAP5, COL14A1, PTPN21, FGF10, STON1-GTF2A1L, METTL24, SELENOP, SNX9, JCAD, WT1, ADAM33, DRAM1, GNA14, MAGEL2, GSN, LARGE1, CPXM1, DPP4,
ZNF502, PAMR1, PRLR, ABCA6, PCDHGA2, CTSO, TMEM204, DCAF12L2, ALDH1A2, STON1, IL6ST, EPHB6, PCDHGB7, NFASC, EMILIN1, ANGPTL2, SERPING1, XG, AKAP19, GASK1B, CYP2U1, NLGN1, BRINP1, PCDHGB4, RASGRF2,
TMEM252, BTNL2, PTGDR, C14orf132, KCND2, IRS4, FAM162B, SNAP91, CCDC178, SPON2, SLC2A10, PCDHA6, TBC1D2B, SLC40A1, SERPINF1, CLIP3, SFRP1, LRRC32, MRGPRF, IRAG1, GOLGA6L5P, ZNF521, GPC6, UBE2Q2, PCDHGA12,
LOC100421166, KIAA1755, EFEMP2, DCN, LUM, FOXN3, NRP1, FGF7, MMP2, CDO1, NPR2, NRP2, PTN, CTSK, COL24A1, IL33, TENM4, SYT9, SPHKAP, FIBIN, VAT1L, TMEM132B, VIM, PRRX1, SFRP4,
CD248, DOK5, TMEM200A, SEMA5A, L3MBTL3, LRCH2, MAF, HSPB2-C11orf52, MGP, CTTNBP2, CEMIP, PCDH18, RARB, NIPAL2, TCEAL7, CDH11, SGIP1, CNTNAP3P1, TSPYL5, LRRN1, C1S, CNRIP1, TMEM26, RP11-703I16.3, THY1,
ARHGEF25, MXRA8, GPRASP2, CYBRD1, RP11-798K23.5, BNC2, GNG2, PCDHB3, HOXD12, MICU3, CDH13, WNT2, TMOD1, PKIG, PCDHGA11, MFAP4, RAB9B, PIP4P2, HFM1, TMEM35A, HOXD13, PTGFR, FAIM2, EPS8, HHIPL1,
THBS2, CTD-2331H12.5, NEFM, MAGEH1, SMO, PDGFD, GNG8, PKD2, LL0XNC01-240C2.1, ANK2, KCNK2, ARMCX3, DIXDC1, GPNMB, AEBP1, TSHZ3, PCDHA3, TCEAL2, NAP1L3, COL6A3, LRRC17, CCDC85A, CTHRC1, TBC1D3E, GPR137B,
MOXD1, COL21A1, CLIC4, C1R, ZNF32, SSC5D, PCDHA7, MTCL3, CCL11, HAND2, TPST1, MFGE8, TMEM215, PDGFRA, CORO2B, MITF, MAN1A1, LRRN4CL, ST8SIA2, ITGBL1, ASTN1, SYNDIG1, MDK, AC011043.1, ADCY8,
BOC, LAMA2, MAGED4, DACH1, PCDHGB2, STMN2, RP11-632K20.2, RBMXP4, COL1A2, EDA2R, TSPAN9, FNDC4, ALDH1A1, SLC5A9, POMC, RXFP1, ZNF853, CACNA1H, CSRNP3, RP13-565O16.2, TCF4, ZFTA, MYO1D, H2BW2, APBB1
